Structure: coat hair follicle
Species: Mus musculus
Database: Alliance of Genome Resources curated wild-type expression
Identifier: EMAPA:35246
Parent terms: is a hair follicle
Aspect: anatomical structure

Genes expressed here (22):
- Bmp2 (bone morphogenetic protein 2): (TS28, RNA in situ) PMID:2226202
- Bnc1 (basonuclin zinc finger protein 1): (TS27, immunohistochemistry) PMID:26923665
- Bnc2 (basonuclin zinc finger protein 2): (TS27, immunohistochemistry) PMID:26923665
- Corin (corin, serine peptidase): (TS27, RNA in situ) PMID:18057101; (TS28, RNA in situ) PMID:18057101
- Fras1 (Fraser extracellular matrix complex subunit 1): (TS28, immunohistochemistry) PMID:17462874
- Frem1 (Fras1 related extracellular matrix protein 1): (TS28, immunohistochemistry) PMID:17462874
- Frem2 (Fras1 related extracellular matrix protein 2): (TS28, immunohistochemistry) PMID:17462874
- Frem3 (Fras1 related extracellular matrix protein 3): (TS28, immunohistochemistry) PMID:17462874
- Gata3 (GATA binding protein 3): (TS28, knock-in reporter) PMID:12923059
- Hmgn1 (high mobility group nucleosomal binding domain 1): (TS28, immunohistochemistry) PMID:19303948; (TS27, immunohistochemistry) PMID:19303948
- Hmgn2 (high mobility group nucleosomal binding domain 2): (TS28, immunohistochemistry) PMID:19303948
- Hoxc12 (homeobox C12): (TS27, RNA in situ) PMID:11960714; (TS28, RNA in situ) PMID:11960714
- Hoxc13 (homeobox C13): (TS27, RNA in situ) PMID:11960714; (TS28, RNA in situ) PMID:11290294; 1 more
- Krt33b (keratin 33B): (TS28, RNA in situ) PMID:10559501
- Krt6 (keratin 6): (TS27, immunohistochemistry) PMID:9786956
- Lamc1 (laminin, gamma 1): (TS28, immunohistochemistry) PMID:17462874
- Lef1 (lymphoid enhancer binding factor 1): (TS28, immunohistochemistry) PMID:25038042
- Ncam1 (neural cell adhesion molecule 1): (TS28, immunohistochemistry) PMID:9815282
- Nes (nestin): (TS28, immunohistochemistry) PMID:19303948
- Ptpn23 (protein tyrosine phosphatase, non-receptor type 23): (TS28, knock-in reporter) PMID:19378249
- Tcf7l1 (transcription factor 7 like 1 (T cell specific, HMG box)): (TS28, immunohistochemistry) PMID:25038042; (TS27, knock-in reporter) PMID:25038042; 2 more
- Trp63 (transformation related protein 63): (TS28, immunohistochemistry) PMID:19303948; (TS27, immunohistochemistry) PMID:19303948
